# PMC2887259__F5

Organism: Homo sapiens
Source: Harmonizome dataset PFOCR Pathway Figure Associations 2024
Set type: pathway
Association: protein-pathway associations extracted from figures in published literature
Measurement: association by literature curation

Signaling cascades that regulate A (Pathway Figure Optical Character Recognition, )

Genes (12):
BDKRB2, CA1, CAT, ELK1, FYN, GAB2, GSK3B, IGF1, IRS1, SLC18A2, TRAF2, VIP

Study: PMC2887259
Link: https://pfocr.wikipathways.org/figures/PMC2887259__F5.html
